EBF2 (EBF transcription factor 2)
Homo sapiens, ChEA3 tissue library, circulatory

Content: genes co-expressed with the factor in samples of this tissue

Co-expressed genes (300):
DAAM2, SNTB1, OLFML1, LZTS1, ITGA7, EPS8, AC073850.6, OLFML2B, FAM162B, COL5A3, PLPPR4, ADAMTS15, SPTSSB, PRUNE2, EBF1, CHRDL1, NIPAL2, PDE1C, LRRN3, ARHGAP6, OLFM2, SCUBE3, CPEB2, AGTR1, CXCL12,
VGLL3, KLF17P2, CD36, COL15A1, SYNPO2, SYTL2, SOCS5, C1GALT1, PRRX1, EFS, ACSS3, ABCA8, EDNRA, VSTM4, PDGFRB, SOBP, STAMBPL1, ENPP2, WDFY2, NOTCH3, STK3, RP11-93K22.1, PPP3CB, SLC2A13, SNAI2,
EHBP1, CAMK2D, GALNT16, DYRK2, SNED1, TRPC6, IRAG1, TMOD2, CACNA1H, TRPC4, MAPK10, ADGRL3, CCDC102B, HSPA12A, BEND6, DCLK1, CACNB4, KCNE4, SSBP2, KCND3, RELN, KCNS2, NCOA2, INPP4B, ADAMTS5,
HCG22, ABCC12, CD4, TIAM1, SPRED1, SSPN, EGFLAM, ABCC9, FAM13A, RBPJ, NF1, PSD3, LHFPL6, EBF3, SERPINB12, RMDN1, BOC, SLC2A5, NID2, APOL6, TBX2, PRKG1, INKA2, ZNF655, NEURL1B,
SDC2, TRPM3, B3GALT2, ADAMTS1, SERINC5, ENPEP, OFD1P12Y, NCAM2, CYP1B1, MAF, PDE1A, FAM8A1, PURA, SPRED2, SMIM14, PDGFRA, SPATA6, MIPEPP2, FAM20A, AP000351.1, TACR1, RNASEL, ARMH4, EFHC1, VPS13B,
ECM2, TMEM45A, DTWD1, FBXO25, OR7E22P, KCNJ8, ANGPTL1, PRDM5, BMPR1A, PUS7L, CYTH3, ZEB2, KRTAP21-1, PEAK1, EPB41L2, GFRA2, MKLN1, CLN5, PPM1A, UNC5C, DDHD1, SMIM21, PITPNC1, ZSCAN30, TCTN1,
TBC1D8B, GSTM2, RP11-504P24.3, FTO, MON2, ZHX1, KANK2, SOX5, ATP2B4, CCDC122, ZNF154, KLF8, PDE5A, SPRY1, AKAP11, LIN7A, KCNT2, RP11-278J20.2, GUCY1A2, FOXO3, CAPS2, MOXD1, CYP46A1, KIFAP3, CREBL2,
REV3L, CFAP69, PTGER3, CYBRD1, ZNF471, ESR1, HBD, TPTEP1, CACNA2D1, SNX13, RP11-749H20.3, ALDH7A1P4, TBX18, PGM5, USP33, ATP10B, CORO2B, EFCAB6, ZDHHC17, NXNL2, NFX1, NGFR, ANK2, MAGI2, SYPL2,
GAS7, TET1, DTWD2, IGFBP5, RGMA, AP002962.1, CPED1, IGIP, PROS1, HYCC1, DIP2C-AS1, HTN1, ABCA10, SEC16B, INTU, PCYOX1, SLC25A36, SALL4P7, POM121L9P, BLOC1S6, SPTLC3, GRIA1, CC2D2A, SPON1, PRKCA,
TRAPPC3L, YAP1, NUDT16L2P, RPAP2, POU5F2, MINDY2, NOPCHAP1, GABPB2, ADAMTSL2, TEX35, ZDHHC15, FRK, GPR155, ABO, ZNF37A, RP5-1021I20.4, TGFBR3, MICU3, EPPIN, MORC4, AP3B2, FAM13C, NDRG1, HSPB6, ZBTB41,
ARHGEF9, MYSM1, CCDC171, ITIH5, RP5-1052I5.2, PDE4DIP, MYO9A, CCDC144A, HACD4, COL14A1, ZNF558, KPNA5, KIAA1328, SCARA5, WDPCP, CSRNP3, CDKL5, AHR, FAM228B, NTRK2, FSIP2, CYP4V2, PCBP3, TSHZ2, TMEM229B,
ZC3H11D, GK5, RHOQ, TMEM47, CCDC91, FAM151B, RCOR3, RBMS1, FCRL5, CHP2, ASTN2, NEDD4, TMC2, FGF13, NOTCH2NLA, RP11-536C10.3, SZT2, LASP1NB, TPH2, MAML2, SRD5A1, SHISA9, ATP9B, POTEC, NFASC
